Organism: Homo sapiens
Source: Harmonizome dataset DisGeNET Gene-Disease Associations
Set type: disease
Association: gene-disease associations curated from genetic association studies
Measurement: genetic association by data aggregation from genome-wide association and other genetic association studies

Genes (12):
- ALAD (aminolevulinate dehydratase)
- AKT1 (AKT serine/threonine kinase 1)
- CST3 (cystatin C)
- MLLT10 (MLLT10 histone lysine methyltransferase DOT1L cofactor)
- CTSL (cathepsin L)
- NF2 (NF2, moesin-ezrin-radixin like (MERLIN) tumor suppressor)
- PTEN (phosphatase and tensin homolog)
- PGR (progesterone receptor)
- BAP1 (BRCA1 associated deubiquitinase 1)
- SMO (smoothened, frizzled class receptor)
- CSTB (cystatin B)
- HES1 (hes family bHLH transcription factor 1)

Gene list: Xanthomatous Meningioma
Link: https://www.disgenet.org/browser/0/1/0/C0457190
